Conjunctival scar
Homo sapiens, DisGeNET, all sources

UMLS: C0155164
Class: Acquired Abnormality

Score below 0.1, mostly text-mined (14):
SERPINH1, CCN2, HLA-C, IL4, KIR2DL2, KIR2DL3, KLRC2, S100A7, SPARC, TGFB1, VEGFA, MRTFB, MIR155, MIR184
